Curated Gene Ontology annotations of one organism
Evidence codes: IPI physical interaction

identical protein binding (molecular function, GO:0042802)
- mmfR (HTH tetR-type domain-containing protein): enables, IPI with UniProtKB:Q9JN89 PMID:33536618

Organism: Streptomyces coelicolor
